Organism: Homo sapiens
Source: Harmonizome
Chemical-gene interactions curated from literature

N-chlorophenylalanine: FOS
efatutazone: PPARG
12-ketoendrin: GABRR1
10-(2-pyrazolylethoxy)camptothecin: CASP3, CASP8
ferumoxides: CTNNB1, MMP2
2-benzoquinone: ALB
Carticaine: CALCA, TRPV1
tetrachlorophenol: CYP2E1
  A chlorophenol that is phenol in which four of the hydrogens attached to the benzene ring are replaced by chlorines. (Chemical Entities of Biological Interest Ontology, CHEBI_52049)
diflorasone: CCL17, CCL5, CXCL2, IL4, IL6
  The 16beta-analogue of flumethasone. It is used as the 17,21-diacetate as a topical anti-inflammatory and antipruritic in the treatment of various skin disorders. (Chemical Entities of Biological Interest Ontology, CHEBI_59750)
MitoTEMPO: SOD2, TLR4
diacetylcurcumin: FOS
bullatacin: MYC, ODC1
  A polyketide that has formula C37H66O7. (Chemical Entities of Biological Interest Ontology, CHEBI_68972)
Ethionine: AFP, EPHX2, METAP2
Lecithins: LCAT
Pharmaceutical Vehicles: KNG1
Imipenem: NR1I2
Goserelin: BCL2, ESR1, KLK3, PGR, TP53
forsterite: MSLN
naphthoresorcinol: TRPA1
Cyclohexenes: CYP2C8, CYP2C9, HCAR2
atractylenolide I: IL1B
cynandione A: DPYSL2, GPT, HMGB1, SORD
Ro 16-6491: MAOB
Plasticizers: AR
  Any compound that is used as an additive to increase the plasticity or fluidity of a substance, particularly but not exclusively to synthetic polymers. (Chemical Entities of Biological Interest Ontology, CHEBI_79056)
rossicaside B: CYP2E1, HMOX1, NOS2, NOX1, PTGS2, TNF
benzoylecgonine: CES1
phenidone: ALOX12, ALOX5, INS, NQO1
trimethobenzamide: NR1I2
  The amide obtained by formal condensation of 3,4,5-trihydroxybenzoic acid with 4-[2-(N,N-dimethylamino)ethoxy]benzylamine. It is used to prevent nausea and vomitting in humans. (Chemical Entities of Biological Interest Ontology, CHEBI_27796)
iodoresiniferatoxin: AR, CALCA, PRKCA, TRPV1
TEMPO: BCL2L1, CASP3, CASP9, CXCL8, PTGS2
  An aminoxyl that has formula C9H18NO. (Chemical Entities of Biological Interest Ontology, CHEBI_32849)

Collection: CTD Gene-Chemical Interactions
